microRNA set: Gpam
Species: Mus musculus
Database: miEAA, miRTarBase mature

microRNAs (2):
- mmu-miR-26a-5p
- mmu-miR-324-3p
